PDC2 (Pdc2p)
Saccharomyces cerevisiae, TFLink, small-scale evidence

Targets (3):
- THI7 (thiamine transporter THI7): array technology/partial DNA sequence identification by hybridization,tag visualisation by enzyme assay [Yeastract]; PMID 24170807, 16850348, 24778186
- PDC5 (indolepyruvate decarboxylase 5): array technology/partial DNA sequence identification by hybridization,electrophoretic mobility shift assay,tag visualisation by enzyme assay [Yeastract]; PMID 22404710, 8264540, 16850348, 24170807
- PDC1 (indolepyruvate decarboxylase 1): northern blot,tag visualisation by enzyme assay [Yeastract]; PMID 8264540, 24170807
